# submandibular gland (part 1 of 2)

Organism: Mus musculus
Source: Alliance of Genome Resources curated wild-type expression
Aspect: anatomical structure

Genes expressed here (1059):
- Efemp1: (TS28, knock-in reporter) PMID:24194600
- Tox4: (TS28, knock-in reporter) PMID:24194600
- Plekha3: (TS28, knock-in reporter) PMID:24194600
- Zbtb43: (TS28, knock-in reporter) PMID:24194600
- Gipc3: (TS28, knock-in reporter) PMID:24194600
- Arrdc1: (TS28, knock-in reporter) PMID:24194600
- Nemf: (TS28, knock-in reporter) PMID:24194600
- Dyrk3: (TS28, northern) PMID:11159515
- Edn2: (TS28, knock-in reporter) PMID:24194600
- Gimap8: (TS28, knock-in reporter) PMID:24194600
- Gpt: (TS28, knock-in reporter) PMID:24194600
- Cdkn1a: (TS28, knock-in reporter) PMID:24194600
- Tmem248: (TS28, knock-in reporter) PMID:24194600
- Kif26b: (TS28, knock-in reporter) PMID:24194600
- Ppp4r2: (TS28, knock-in reporter) PMID:24194600
- Pim3: (TS25, RNA in situ) PMID:10713710
- Strn3: (TS28, knock-in reporter) PMID:24194600
- Etv4: (TS27, RT-PCR) PMID:39217171
- Agr2: (TS28, RT-PCR) PMID:39217171
- Mrap: (TS24, RNA in situ) PMID:12036298
- Slc24a5: (TS28, knock-in reporter) PMID:24194600
- C9orf72: (TS28, knock-in reporter) PMID:24194600
- Hsd17b1: (TS28, knock-in reporter) PMID:24194600
- Golga5: (TS28, knock-in reporter) PMID:24194600
- Ttll6: (TS28, knock-in reporter) PMID:24194600
- Gclm: (TS24, RNA in situ) PMID:11933164
- Thsd4: (TS28, RT-PCR) PMID:19940141
- Rhoa: (TS24, western) PMID:12112462; (TS25, western) PMID:12112462; 5 more
- Gclc: (TS24, RNA in situ) PMID:11933164
- Stk38: (TS28, knock-in reporter) PMID:24194600
- Tmem237: (TS28, knock-in reporter) PMID:24194600
- Ocln: (TS27, immunohistochemistry) PMID:15366020; (TS24, immunohistochemistry) PMID:15366020
- Pla2g2d: (TS28, knock-in reporter) PMID:24194600
- Cyp2c23: (TS28, knock-in reporter) PMID:24194600
- Rufy3: (TS28, knock-in reporter) PMID:24194600
- Bhlhe40: (TS28, knock-in reporter) PMID:24194600
- Dhx29: (TS28, knock-in reporter) PMID:24194600
- Chp2: (TS28, knock-in reporter) PMID:24194600
- Cck: (TS28, knock-in reporter) PMID:24194600
- Recql4: (TS28, knock-in reporter) PMID:24194600
- Ddt: (TS28, knock-in reporter) PMID:24194600
- Epb41l1: (TS28, knock-in reporter) PMID:24194600
- Defb20: (TS28, knock-in reporter) PMID:24194600
- Cacna1s: (TS28, knock-in reporter) PMID:24194600
- Satb1: (TS28, knock-in reporter) PMID:24194600
- Hbb-bh2: (TS28, knock-in reporter) PMID:24194600
- Mettl21c: (TS28, knock-in reporter) PMID:24194600
- Ascl3: (TS28, knock-in reporter) PMID:18572159
- Mapk1: (TS24, western) PMID:23078124; (TS27, western) PMID:23078124; 6 more
- Kitl: (TS28, RT-PCR) PMID:39217171
- Retreg1: (TS28, northern) PMID:19838196
- Sst: (TS28, knock-in reporter) PMID:24194600
- Ccnd1: (TS28, western) PMID:12112462
- Galnt16: (TS25, RT-PCR) PMID:31882545; (TS23, RT-PCR) PMID:31882545
- Atf2: (TS28, knock-in reporter) PMID:24194600
- Prss8: (TS28, knock-in reporter) PMID:24194600
- Prkcd: (TS25, western) PMID:12761849; (TS27, western) PMID:12761849; 3 more
- Mir92-1: (TS28, RT-PCR) PMID:21660949; (TS25, RT-PCR) PMID:21660949; 1 more
- Kcnj15: (TS25, RNA in situ) PMID:10906485
- Ubr2: (TS28, knock-in reporter) PMID:24194600
- Cldn9: (TS24, RT-PCR) PMID:15366020
- Dnaaf4: (TS28, knock-in reporter) PMID:24194600
- Cldn19: (TS28, knock-in reporter) PMID:24194600
- Il12rb2: (TS28, knock-in reporter) PMID:24194600
- Folh1: (TS28, knock-in reporter) PMID:24194600
- Tmed10: (TS28, knock-in reporter) PMID:24194600
- Srd5a3: (TS28, knock-in reporter) PMID:24194600
- Rin3: (TS28, knock-in reporter) PMID:24194600
- Ncald: (TS28, knock-in reporter) PMID:24194600
- Creb3l1: (TS24, RNA in situ) PMID:11685542
- R3hdm1: (TS28, knock-in reporter) PMID:24194600
- Vwa1: (TS28, knock-in reporter) PMID:24194600
- Adcyap1r1: (TS28, knock-in reporter) PMID:24194600
- 4933427D14Rik: (TS28, knock-in reporter) PMID:24194600
- Nfatc1: (TS25, RNA in situ) PMID:9388475
- Arpc5l: (TS28, knock-in reporter) PMID:24194600
- Tmx2 (thioredoxin-related transmembrane protein 2): (TS28, knock-in reporter) PMID:24194600
- Chrd: (TS23, RNA in situ) PMID:10767089
- Nkx2-3: (TS28, knock-in reporter) PMID:12141427
- Hjv: (TS28, knock-in reporter) PMID:24194600
- Ubxn2a: (TS28, knock-in reporter) PMID:24194600
- Dnajc16: (TS28, knock-in reporter) PMID:24194600
- Flii: (TS28, knock-in reporter) PMID:24194600
- Psme1: (TS28, knock-in reporter) PMID:24194600
- Pim1: (TS25, RNA in situ) PMID:10713710
- Mir19b-2: (TS28, RT-PCR) PMID:21660949; (TS27, RT-PCR) PMID:21660949; 1 more
- Lrrc8a: (TS28, knock-in reporter) PMID:24194600
- B3galt2: (TS28, knock-in reporter)
- Ca6: (TS28, RT-PCR) PMID:33305192
- Nr3c1: (TS23, western) PMID:7883868; (TS26, western) PMID:7883868; 2 more
- Nin: (TS28, knock-in reporter) PMID:24194600
- Sfxn1: (TS28, knock-in reporter) PMID:24194600
- Hmgn5: (TS28, northern) PMID:10692437
- Mir19b-1: (TS27, RT-PCR) PMID:21660949; (TS28, RT-PCR) PMID:21660949; 1 more
- Pate4: (TS28, knock-in reporter) PMID:24194600
- Rfc1: (TS28, knock-in reporter) PMID:24194600
- Uri1: (TS23, immunohistochemistry) PMID:9878255
- Klk1b21: (TS28, RT-PCR) PMID:39217171; (TS27, RT-PCR) PMID:39217171
- Rrp15 (ribosomal RNA processing 15 homolog): (TS28, RNA in situ) PMID:17163456
- Bltp1: (TS28, knock-in reporter) PMID:24194600
- Cds2: (TS25, RNA in situ) PMID:9889000
- Lamb1: (TS26, immunohistochemistry) PMID:11307167; (TS27, RT-PCR) PMID:17601529; 4 more
- Nudt14: (TS28, knock-in reporter) PMID:24194600
- Tgfb2: (TS28, northern) PMID:2797004; (TS28, northern) PMID:2375595; 1 more
- Col18a1: (TS27, RT-PCR) PMID:39217171; (TS28, knock-in reporter) PMID:24194600
- Tmtc4: (TS28, knock-in reporter) PMID:24194600
- Mrps18c (mitochondrial ribosomal protein S18C): (TS28, knock-in reporter) PMID:24194600
- Serpinb11: (TS28, RT-PCR) PMID:33305192
- Mat2a: (TS28, knock-in reporter) PMID:24194600
- Ctnnb1: (TS23, immunohistochemistry) PMID:37296120; (TS24, immunohistochemistry) PMID:12112462; 2 more
- Ilk: (TS28, knock-in reporter) PMID:24194600
- Sacm1l: (TS28, knock-in reporter) PMID:24194600
- Gpr156: (TS28, knock-in reporter) PMID:24194600
- Phka2 (phosphorylase kinase alpha 2): (TS28, knock-in reporter) PMID:24194600
- Adcy6 (adenylate cyclase 6): (TS28, knock-in reporter) PMID:24194600
- Pkn3: (TS28, knock-in reporter) PMID:24194600
- Ovol1: (TS28, knock-in reporter) PMID:24194600
- Homer3: (TS27, immunohistochemistry) PMID:32070057
- Igfl3: (TS28, knock-in reporter) PMID:24194600
- Dcaf10: (TS28, knock-in reporter) PMID:24194600
- Ceacam1: (TS28, RT-PCR) PMID:39217171
- Six1: (TS27, western) PMID:19371398; (TS26, RT-PCR) PMID:19371398; 6 more
- Mylip: (TS28, knock-in reporter) PMID:24194600
- Zhx3: (TS28, knock-in reporter) PMID:24194600
- Lama4: (TS25, RT-PCR) PMID:17601529; (TS28, RT-PCR) PMID:17601529; 2 more
- Sox18: (TS28, knock-in reporter) PMID:24194600
- Mepce: (TS28, knock-in reporter) PMID:24194600
- Wdr36: (TS28, knock-in reporter) PMID:24194600
- Nxn: (TS28, knock-in reporter) PMID:24194600
- Cldn11: (TS24, western) PMID:15366020; (TS24, RT-PCR) PMID:15366020; 2 more
- Clstn1: (TS26, RNA in situ) PMID:11161476
- Clvs1: (TS28, knock-in reporter) PMID:24194600
- Tgm3 (transglutaminase 3, E polypeptide): (TS28, knock-in reporter) PMID:24194600
- Ptpn20 (protein tyrosine phosphatase, non-receptor type 20): (TS28, knock-in reporter) PMID:24194600
- Pla2g2e: (TS28, knock-in reporter) PMID:24194600
- Cxcl12: (TS28, knock-in reporter) PMID:24194600
- Coq8b: (TS28, knock-in reporter) PMID:24194600
- C9: (TS28, knock-in reporter) PMID:24194600
- Stk17b: (TS28, RNA in situ) PMID:16517594
- Manf: (TS25, immunohistochemistry) PMID:18718866
- Adgre4: (TS28, knock-in reporter) PMID:24194600
- Selenop: (TS25, RNA in situ) PMID:18956332; (TS24, RNA in situ) PMID:18956332
- Grhl1: (TS25, RNA in situ) PMID:16831572
- Prkce: (TS26, western) PMID:12761849; (TS24, western) PMID:12761849; 3 more
- Cldn12: (TS24, RT-PCR) PMID:15366020
- Fjx1: (TS28, knock-in reporter) PMID:24194600
- Cldn2: (TS24, western) PMID:15366020; (TS27, immunohistochemistry) PMID:15366020; 2 more
- Sart1: (TS28, knock-in reporter) PMID:24194600
- Pdgfa (platelet derived growth factor, alpha): (TS24, RT-PCR) PMID:18559345; (TS23, RT-PCR) PMID:18559345; 1 more
- Trpc6: (TS28, knock-in reporter) PMID:24194600
- Herpud2: (TS28, knock-in reporter) PMID:24194600
- Alg2 (ALG2 alpha-1,3/1,6-mannosyltransferase): (TS28, knock-in reporter) PMID:24194600
- Thbs1: (TS28, knock-in reporter) PMID:24194600
- Mmp15: (TS27, RT-PCR) PMID:39217171
- Aqp5: (TS23, immunohistochemistry) PMID:23789091; (TS25, immunohistochemistry) PMID:21203896; 21 more
- Palb2: (TS28, knock-in reporter) PMID:24194600
- Pcgf2: (TS28, knock-in reporter) PMID:24194600
- Tnc: (TS28, northern) PMID:1717349; (TS25, northern) PMID:1717349
- Lamtor1 (late endosomal/lysosomal adaptor, MAPK and MTOR activator 1): (TS28, knock-in reporter) PMID:24194600
- Prkcz: (TS26, western) PMID:12761849; (TS28, western) PMID:12761849; 3 more
- Wnt3a: (TS24, western) PMID:27369076; (TS23, western) PMID:27369076
- Scgb1b27: (TS28, immunohistochemistry) PMID:23789091; (TS26, immunohistochemistry) PMID:23789091
- F13a1: (TS28, knock-in reporter) PMID:24194600
- Rgs22: (TS28, knock-in reporter) PMID:24194600
- Akap11: (TS28, knock-in reporter) PMID:24194600
- Adgrb2: (TS28, knock-in reporter) PMID:24194600
- Ptk7: (TS28, northern) PMID:15019986
- Retreg3: (TS28, northern) PMID:19838196
- Rev3l: (TS28, knock-in reporter) PMID:24194600
- Serpinb5: (TS28, knock-in reporter) PMID:24194600
- Atp13a2: (TS28, knock-in reporter) PMID:24194600
- Mtmr2: (TS24, RNA in situ) PMID:12045210
- Impa2: (TS28, western) PMID:23205734
- Oxtr: (TS28, knock-in reporter) PMID:24194600
- Adra2a: (TS24, RNA in situ) PMID:9415717
- Cldn5: (TS27, immunohistochemistry) PMID:15366020; (TS24, RT-PCR) PMID:15366020; 2 more
- Tnks2: (TS28, knock-in reporter) PMID:24194600
- Foxred2: (TS28, knock-in reporter) PMID:24194600
- Clpx (caseinolytic mitochondrial matrix peptidase chaperone subunit): (TS28, knock-in reporter) PMID:24194600
- Eef1akmt2: (TS28, knock-in reporter) PMID:24194600
- Lamc1: (TS28, RT-PCR) PMID:17601529; (TS28, RT-PCR) PMID:9382709; 8 more
- Atp6v0a4: (TS28, knock-in reporter) PMID:24194600
- Ptprk: (TS26, RNA in situ) PMID:9510027
- Kif2c (kinesin family member 2C): (TS28, knock-in reporter) PMID:24194600
- Cdc34 (cell division cycle 34): (TS28, knock-in reporter) PMID:24194600
- Hmbs (hydroxymethylbilane synthase): (TS28, knock-in reporter) PMID:24194600
- Prelp: (TS28, knock-in reporter) PMID:24194600
- Penk: (TS28, knock-in reporter) PMID:24194600
- Slc12a2: (TS24, RNA in situ) PMID:16814616; (TS24, immunohistochemistry) PMID:41732276; 1 more
- Iqgap2: (TS28, knock-in reporter) PMID:24194600
- Nek11: (TS28, knock-in reporter) PMID:24194600
- Muc13: (TS28, RT-PCR) PMID:39217171; (TS28, RT-PCR) PMID:31882545; 1 more
- Lamb3 (laminin, beta 3): (TS25, RT-PCR) PMID:17601529; (TS27, RT-PCR) PMID:17601529; 2 more
- F2rl1: (TS28, knock-in reporter) PMID:24194600
- Dpp8: (TS28, western) PMID:19581630
- Mir19a: (TS28, RT-PCR) PMID:21660949; (TS27, RT-PCR) PMID:21660949; 1 more
- Hemgn: (TS28, knock-in reporter) PMID:24194600
- Lrrc49: (TS28, knock-in reporter) PMID:24194600
- Adamts10: (TS23, RNA in situ) PMID:15355968
- Cyp2u1: (TS28, knock-in reporter) PMID:24194600
- Sipa1l1: (TS28, knock-in reporter) PMID:24194600
- Cdh2: (TS26, immunohistochemistry) PMID:12112462; (TS24, immunohistochemistry) PMID:12112462
- Evi2b: (TS28, knock-in reporter) PMID:24194600
- Parp8 (poly (ADP-ribose) polymerase family, member 8): (TS28, knock-in reporter) PMID:24194600
- Tyms: (TS28, knock-in reporter) PMID:24194600
- Tas2r138: (TS28, knock-in reporter) PMID:24194600
- Cracr2a: (TS28, knock-in reporter) PMID:24194600
- Pcp4l1: (TS28, knock-in reporter) PMID:24194600
- Krt7: (TS26, immunohistochemistry) PMID:23789091; (TS28, immunohistochemistry) PMID:29181608; 2 more
- Foxj1: (TS27, immunohistochemistry) PMID:18723525
- Gpr20: (TS28, knock-in reporter) PMID:24194600
- Apof: (TS28, knock-in reporter) PMID:24194600
- Odc1 (ornithine decarboxylase, structural 1): (TS28, knock-in reporter) PMID:24194600
- Thsd1: (TS28, knock-in reporter) PMID:24194600
- Lif: (TS28, RNase protection) PMID:7689430
- Ube2o: (TS28, knock-in reporter) PMID:24194600
- Septin6: (TS28, knock-in reporter) PMID:24194600
- Kit: (TS28, RT-PCR) PMID:39217171; (TS28, RT-PCR) PMID:33305192; 3 more
- Grhl2: (TS25, RNA in situ) PMID:16831572
- Rab40c: (TS28, knock-in reporter) PMID:24194600
- Ctnna1: (TS28, immunohistochemistry) PMID:8821035
- Masp1: (TS28, knock-in reporter) PMID:24194600
- Pax7 (paired box 7): (TS28, knock-in reporter) PMID:24194600
- Foxo3: (TS28, knock-in reporter) PMID:24194600
- Clspn: (TS28, knock-in reporter) PMID:24194600
- Stxbp1: (TS28, knock-in reporter) PMID:24194600
- Bzw2: (TS28, knock-in reporter) PMID:24194600
- Kcna1: (TS28, knock-in reporter) PMID:24194600
- Rasa1: (TS28, knock-in reporter) PMID:24194600
- Zfp60: (TS28, knock-in reporter) PMID:24194600
- App: (TS28, RNA in situ) PMID:11032903
- Gjc1: (TS28, knock-in reporter) PMID:24194600
- Hs3st6: (TS28, RT-PCR) PMID:39217171
- Get1: (TS28, knock-in reporter) PMID:24194600
- Npm3: (TS28, knock-in reporter) PMID:24194600
- Zzef1: (TS28, knock-in reporter) PMID:24194600
- Rad1: (TS28, knock-in reporter) PMID:24194600
- Nsf: (TS28, knock-in reporter) PMID:24194600
- Galnt3: (TS28, RNA in situ) PMID:31882545; (TS27, RT-PCR) PMID:31882545; 4 more
- Col3a1: (TS27, RT-PCR) PMID:9382709; (TS26, RT-PCR) PMID:9382709; 5 more
- Cdh10: (TS28, knock-in reporter) PMID:24194600
- Bach1: (TS28, knock-in reporter) PMID:24194600
- Zdhhc11: (TS28, knock-in reporter) PMID:24194600
- Btbd1: (TS28, knock-in reporter) PMID:24194600
- Trip13 (thyroid hormone receptor interactor 13): (TS28, knock-in reporter) PMID:24194600
- Cnn1: (TS28, RT-PCR) PMID:39217171; (TS27, RT-PCR) PMID:39217171
- Whamm: (TS28, knock-in reporter) PMID:24194600
- Fgfr2: (TS27, RT-PCR) PMID:39217171
- Rhbdf1: (TS28, knock-in reporter) PMID:24194600
- Rap2b: (TS28, knock-in reporter) PMID:24194600
- Rtn4ip1: (TS28, knock-in reporter) PMID:24194600
- Ntrk2 (neurotrophic tyrosine kinase, receptor, type 2): (TS26, RNA in situ) PMID:2555172
- Stx19: (TS28, knock-in reporter) PMID:24194600
- Rnf10 (ring finger protein 10): (TS28, knock-in reporter) PMID:24194600
- Sdha: (TS28, knock-in reporter) PMID:24194600
- Myh11: (TS28, RT-PCR) PMID:39217171; (TS27, RT-PCR) PMID:39217171
- Cdkn1c: (TS28, RT-PCR) PMID:33305192
- Dpf1: (TS28, knock-in reporter) PMID:24194600
- M6pr: (TS25, RNA in situ) PMID:1319896; (TS23, RNA in situ) PMID:1319896
- Acvr1c: (TS28, knock-in reporter) PMID:24194600
- Sars1: (TS28, knock-in reporter) PMID:24194600
- Casc3: (TS28, knock-in reporter) PMID:24194600
- Col9a2: (TS27, RT-PCR) PMID:39217171
- Ldb1: (TS23, RNA in situ) PMID:10431247
- Chdh: (TS28, knock-in reporter) PMID:24194600
- Pde4c: (TS28, knock-in reporter) PMID:24194600
- Hsf4: (TS28, knock-in reporter) PMID:24194600
- Cnih2: (TS28, knock-in reporter) PMID:24194600
- Mast3: (TS28, knock-in reporter) PMID:24194600
- Lsm1: (TS28, knock-in reporter) PMID:24194600
- Chat: (TS27, RT-PCR) PMID:35427599; (TS28, immunohistochemistry) PMID:10482239; 3 more
- Lox: (TS28, immunohistochemistry) PMID:9382709; (TS24, RT-PCR) PMID:9382709; 5 more
- Timm10b: (TS28, knock-in reporter) PMID:24194600
- Mapk3: (TS27, western) PMID:23078124; (TS28, immunohistochemistry) PMID:39217171; 6 more
- Ing2: (TS28, knock-in reporter) PMID:24194600
- Hs3st3b1: (TS27, RT-PCR) PMID:39217171; (TS28, RT-PCR) PMID:39217171
- Semg1: (TS28, knock-in reporter) PMID:24194600
- Arhgef15: (TS28, knock-in reporter) PMID:24194600
- Arnt: (TS23, immunohistochemistry) PMID:8589438; (TS27, RNA in situ) PMID:12502753; 1 more
- Dyrk2 (dual-specificity tyrosine phosphorylation regulated kinase 2): (TS28, northern) PMID:11159515
- Ric8a: (TS28, knock-in reporter) PMID:24194600
- Zfp119a: (TS28, knock-in reporter) PMID:24194600
- Gpnmb: (TS28, knock-in reporter) PMID:24194600
- Cdkl4: (TS28, knock-in reporter) PMID:24194600
- Wwtr1 (WW domain containing transcription regulator 1): (TS23, immunohistochemistry) PMID:35617216; (TS26, immunohistochemistry) PMID:35617216; 1 more
- Pkp4 (plakophilin 4): (TS28, knock-in reporter) PMID:24194600
- Cldn3: (TS27, immunohistochemistry) PMID:15366020; (TS24, western) PMID:15366020; 2 more
- Retreg2: (TS28, northern) PMID:19838196
- Gal: (TS28, knock-in reporter) PMID:24194600
- Shroom2: (TS28, immunohistochemistry) PMID:17666436
- Jmjd8 (jumonji domain containing 8): (TS28, knock-in reporter) PMID:24194600
- Pmepa1: (TS28, RT-PCR) PMID:25410786
- Ccna2: (TS28, RT-PCR) PMID:19371398; (TS27, RT-PCR) PMID:19371398; 1 more
- Agtr1a: (TS28, RT-PCR) PMID:8074205
- Rnf186: (TS28, knock-in reporter) PMID:24194600
- Galnt7: (TS25, RT-PCR) PMID:31882545; (TS24, RNA in situ) PMID:11159923; 1 more
- Fdxacb1: (TS28, knock-in reporter) PMID:24194600
- Ndst3: (TS28, RT-PCR) PMID:39217171
- Ctdspl: (TS28, knock-in reporter) PMID:24194600
- Bex6: (TS28, knock-in reporter) PMID:24194600
- Rrp8: (TS28, knock-in reporter) PMID:24194600
- Dnaaf2: (TS28, knock-in reporter) PMID:24194600
- Ipo8: (TS28, knock-in reporter) PMID:24194600
- Dntt: (TS28, knock-in reporter) PMID:24194600
- Uts2: (TS28, knock-in reporter) PMID:24194600
- Tlcd5: (TS28, knock-in reporter) PMID:24194600
- Rnf25: (TS28, knock-in reporter) PMID:24194600
- Ube2g1: (TS28, knock-in reporter) PMID:24194600
- Rab11fip5: (TS28, knock-in reporter) PMID:24194600
- Ntaq1: (TS28, knock-in reporter) PMID:24194600
- Arnt2: (TS25, RNA in situ) PMID:12502753
- Erf: (TS28, knock-in reporter) PMID:24194600
- Mettl28: (TS28, knock-in reporter) PMID:24194600
- Rlim: (TS23, RNA in situ) PMID:10431247
- Eci2: (TS28, knock-in reporter) PMID:24194600
- Pygb: (TS27, RT-PCR) PMID:41518429; (TS28, immunohistochemistry) PMID:41518429; 4 more
- Tlk1: (TS28, knock-in reporter) PMID:24194600
- Hr: (TS26, RNA in situ) PMID:10536052
- Elof1 (ELF1 homolog, elongation factor 1): (TS28, knock-in reporter) PMID:24194600
- Tgfb3 (transforming growth factor, beta 3): (TS28, northern) PMID:2375595
- Ppp1r35: (TS28, knock-in reporter) PMID:24194600
- Sorl1: (TS26, RNA in situ) PMID:9510025; (TS27, RNA in situ) PMID:9510025; 1 more
- Galnt14: (TS25, RT-PCR) PMID:31882545; (TS23, RT-PCR) PMID:31882545
- Col4a2: (TS27, RT-PCR) PMID:39217171
- Il6st: (TS28, knock-in reporter) PMID:24194600
- Vti1a: (TS28, knock-in reporter) PMID:24194600
- Sycp3: (TS28, knock-in reporter) PMID:24194600
- Chrm3: (TS25, RT-PCR) PMID:35427599; (TS23, RT-PCR) PMID:35427599; 2 more
- Fbxo30: (TS28, knock-in reporter) PMID:24194600
- Gpr87: (TS28, knock-in reporter) PMID:24194600
- Entpd1: (TS28, knock-in reporter) PMID:24194600
- Birc5: (TS23, RNA in situ) PMID:9990045
- Pik3r1: (TS25, western) PMID:12761849; (TS27, western) PMID:12761849; 3 more
- Nfil3: (TS28, knock-in reporter) PMID:24194600
- Galnt12: (TS28, RT-PCR) PMID:31882545; (TS23, RT-PCR) PMID:31882545; 2 more
- Pde11a: (TS28, immunohistochemistry) PMID:33127481
- Myc: (TS24, RNA in situ) PMID:2911736
- Col1a2: (TS28, immunohistochemistry) PMID:9382709; (TS25, RT-PCR) PMID:9382709; 5 more
- Ddit3: (TS28, knock-in reporter) PMID:24194600
- Tmem79: (TS28, knock-in reporter) PMID:24194600
- Epgn: (TS28, knock-in reporter) PMID:24194600
- Klhdc7a: (TS28, knock-in reporter) PMID:24194600
- Foxo1: (TS28, knock-in reporter) PMID:24194600
- C3: (TS28, knock-in reporter) PMID:24194600
- Pno1: (TS28, RNA in situ) PMID:23029399; (TS26, RNA in situ) PMID:23029399; 1 more
- Mapk7: (TS24, western) PMID:23078124; (TS25, western) PMID:23078124; 3 more
- Snai2: (TS28, knock-in reporter) PMID:24194600
- Rnf121 (ring finger protein 121): (TS28, knock-in reporter) PMID:24194600
- Arap1: (TS28, knock-in reporter) PMID:24194600
- Ube2c (ubiquitin-conjugating enzyme E2C): (TS28, knock-in reporter) PMID:24194600
- Mlx: (TS28, knock-in reporter) PMID:24194600
- Lamc2: (TS25, RT-PCR) PMID:17601529; (TS27, RT-PCR) PMID:17601529; 1 more
- Coro1a: (TS28, knock-in reporter) PMID:24194600
- Slc25a25: (TS28, knock-in reporter) PMID:24194600
- Galnt6: (TS23, RT-PCR) PMID:31882545; (TS25, RT-PCR) PMID:31882545
- Rbl2: (TS28, knock-in reporter) PMID:24194600
- Prkcg: (TS24, western) PMID:12761849; (TS27, western) PMID:12761849; 3 more
- Tgfb1: (TS23, immunohistochemistry) PMID:3320058; (TS28, northern) PMID:2375595
- Lamc3: (TS27, RT-PCR) PMID:17601529; (TS25, RT-PCR) PMID:17601529; 1 more
- Ephb3: (TS24, RNA in situ) PMID:7478528
- Itga6: (TS27, immunohistochemistry) PMID:8409377
- Galnt5: (TS23, RT-PCR) PMID:31882545; (TS25, RT-PCR) PMID:31882545; 1 more
- Ca12: (TS28, knock-in reporter) PMID:24194600
- Prol1: (TS26, western) PMID:11389866; (TS28, RNA in situ) PMID:33305192; 23 more
- Rabl6: (TS28, knock-in reporter) PMID:24194600
- Unc13b: (TS28, knock-in reporter) PMID:24194600
- Rilpl2: (TS28, knock-in reporter) PMID:24194600
- Cited4: (TS28, knock-in reporter) PMID:24194600
- Ptpn23: (TS24, knock-in reporter) PMID:19378249
- Aqp4: (TS24, western) PMID:20121927; (TS24, RT-PCR) PMID:20121927; 8 more
- Nop10: (TS28, knock-in reporter) PMID:24194600
- Ptpn14 (protein tyrosine phosphatase, non-receptor type 14): (TS28, knock-in reporter) PMID:24194600
- Thbd: (TS28, knock-in reporter) PMID:24194600
- Rps6: (TS26, immunohistochemistry) PMID:23789091; (TS24, immunohistochemistry) PMID:23789091; 1 more
- Kntc1: (TS28, knock-in reporter) PMID:24194600
- Psen1: (TS28, knock-in reporter) PMID:24194600
- Pskh1: (TS28, knock-in reporter) PMID:24194600
- Galnt9: (TS25, RT-PCR) PMID:31882545; (TS23, RT-PCR) PMID:31882545
- Kif21a: (TS28, knock-in reporter) PMID:24194600
- Rab3c: (TS28, knock-in reporter) PMID:24194600
- Clcc1: (TS28, knock-in reporter) PMID:24194600
- Mcrs1: (TS28, knock-in reporter) PMID:24194600
- Tspan18: (TS28, knock-in reporter) PMID:24194600
- Ap3s1: (TS28, knock-in reporter) PMID:24194600
- Nmb: (TS28, knock-in reporter) PMID:24194600
- Cldn10: (TS24, immunohistochemistry) PMID:15366020; (TS24, immunohistochemistry) PMID:33305192; 4 more
- Thsd7a: (TS28, knock-in reporter) PMID:24194600
- Orc1: (TS28, knock-in reporter) PMID:24194600
- Trip4: (TS25, RNA in situ) PMID:26924529
- Hoxb5: (TS28, RNA in situ) PMID:2458220
- Adam17: (TS28, RNA in situ) PMID:11032903
- Col4a1: (TS27, RT-PCR) PMID:39217171; (TS28, immunohistochemistry) PMID:9382709
- Ntf5 (neurotrophin 5): (TS27, RT-PCR) PMID:39217171
- Xpnpep3: (TS28, knock-in reporter) PMID:24194600
- Aqp3: (TS28, RT-PCR) PMID:20121927; (TS26, western) PMID:20121927; 8 more
- Pycr1: (TS28, knock-in reporter) PMID:24194600
- Krt5: (TS27, RT-PCR) PMID:39217171; (TS28, immunohistochemistry) PMID:23789091; 2 more
- Mucl1: (TS28, RT-PCR) PMID:39217171
- Galntl5: (TS23, RT-PCR) PMID:31882545; (TS25, RT-PCR) PMID:31882545
- Htr1f: (TS28, knock-in reporter) PMID:24194600
- Pdgfb: (TS24, RT-PCR) PMID:18559345; (TS23, RT-PCR) PMID:18559345
- A1cf: (TS28, knock-in reporter) PMID:24194600
- Adam8: (TS28, knock-in reporter) PMID:15580619
- Krt14: (TS28, knock-in reporter) PMID:24194600; (TS28, RT-PCR) PMID:39217171; 7 more
- Il24: (TS28, knock-in reporter) PMID:24194600
- Crym: (TS28, knock-in reporter) PMID:24194600
- Ikzf3: (TS28, knock-in reporter) PMID:24194600
- Grcc10: (TS28, knock-in reporter) PMID:24194600
- Tbc1d4: (TS28, knock-in reporter) PMID:24194600
- Myo3b (myosin IIIB): (TS28, knock-in reporter) PMID:24194600
- Vamp8: (TS28, knock-in reporter) PMID:24194600
- Tnk1: (TS28, knock-in reporter) PMID:24194600
- Pdgfra: (TS24, RT-PCR) PMID:18559345; (TS23, RT-PCR) PMID:18559345
- Pim2: (TS25, RNA in situ) PMID:10713710
- Foxp1: (TS28, knock-in reporter) PMID:24194600
- Slc46a3: (TS28, knock-in reporter) PMID:24194600
- Hipk4: (TS28, knock-in reporter) PMID:24194600
- Cd33: (TS28, knock-in reporter) PMID:24194600
- Gmppa (GDP-mannose pyrophosphorylase A): (TS28, northern) PMID:24035193
- Atp1a1: (TS24, RNA in situ) PMID:8203495; (TS28, immunohistochemistry) PMID:23789091
- Slc1a1: (TS28, knock-in reporter) PMID:24194600
- Pygo2: (TS28, knock-in reporter) PMID:24194600
- Syce1: (TS28, knock-in reporter) PMID:24194600
- Tagln: (TS27, RT-PCR) PMID:39217171; (TS28, RT-PCR) PMID:39217171
- Ncoa5: (TS28, knock-in reporter) PMID:24194600
- Sptssa: (TS28, knock-in reporter) PMID:24194600
- E2f1: (TS24, RNA in situ) PMID:8788032; (TS25, RNA in situ) PMID:8788032; 2 more
- Mki67: (TS26, immunohistochemistry) PMID:41518429; (TS28, immunohistochemistry) PMID:41518429; 3 more
- Map7: (TS26, RNA in situ) PMID:9745708; (TS24, RNA in situ) PMID:9745708
- Tpr: (TS28, knock-in reporter) PMID:24194600
- Mmp8: (TS28, knock-in reporter) PMID:24194600
- Cdc14a: (TS28, knock-in reporter) PMID:24194600
- Lrrc15: (TS28, knock-in reporter) PMID:24194600
- Tent4a: (TS28, knock-in reporter) PMID:24194600
- Hoxc12 (homeobox C12): (TS28, knock-in reporter) PMID:24194600
- Rnf112: (TS28, knock-in reporter) PMID:24194600
- Ydjc: (TS28, knock-in reporter) PMID:24194600
- Lrp1 (low density lipoprotein receptor-related protein 1): (TS28, knock-in reporter) PMID:24194600
- Krt13: (TS28, immunohistochemistry) PMID:29181608; (TS23, immunohistochemistry) PMID:29181608; 1 more
- Nsun7: (TS28, knock-in reporter) PMID:24194600
- Nudt19: (TS28, knock-in reporter) PMID:24194600
- Fads1 (fatty acid desaturase 1): (TS28, knock-in reporter) PMID:24194600
- Ptprm: (TS26, RNA in situ) PMID:9510027
- Dcps (decapping enzyme, scavenger): (TS28, knock-in reporter) PMID:24194600
- Galnt15: (TS25, RT-PCR) PMID:31882545; (TS23, RT-PCR) PMID:31882545
- Lima1: (TS28, knock-in reporter) PMID:24194600
- Vps39: (TS28, knock-in reporter) PMID:24194600
- Tafa1: (TS28, knock-in reporter) PMID:24194600
- Aplnr: (TS28, knock-in reporter) PMID:24194600
- Bclaf1: (TS28, knock-in reporter) PMID:24194600
- Slc38a12: (TS28, knock-in reporter) PMID:24194600
- Ccdc120: (TS28, knock-in reporter) PMID:24194600
- Cox7c: (TS28, knock-in reporter) PMID:24194600
- Tmem119: (TS28, knock-in reporter) PMID:24194600
- Dnttip1: (TS28, knock-in reporter) PMID:24194600
- Klk1b24: (TS28, RT-PCR) PMID:39217171; (TS27, RT-PCR) PMID:39217171
- Actg1: (TS28, knock-in reporter) PMID:24194600
- Pip4k2c: (TS28, knock-in reporter) PMID:24194600
- Snapin: (TS28, knock-in reporter) PMID:24194600
- Gpx2: (TS26, RNA in situ) PMID:21323725
- Cmtr2: (TS28, knock-in reporter) PMID:24194600
- Golga7: (TS28, knock-in reporter) PMID:24194600
- Jam2: (TS28, knock-in reporter) PMID:24194600
- Acsl5: (TS28, knock-in reporter) PMID:24194600
- Notch3: (TS28, knock-in reporter) PMID:24194600
- Galnt11: (TS25, RT-PCR) PMID:31882545; (TS23, RT-PCR) PMID:31882545; 2 more
- Map3k8: (TS28, RNA in situ) PMID:7738120
- Axin2: (TS26, knock-in reporter) PMID:21806977
- Septin5: (TS28, knock-in reporter) PMID:24194600
- Rab27b: (TS28, knock-in reporter) PMID:24194600
- Setd6: (TS28, knock-in reporter) PMID:24194600
- Dyrk1a: (TS28, northern) PMID:11159515
- Ccl9: (TS28, knock-in reporter) PMID:24194600
- Jam3: (TS28, knock-in reporter) PMID:24194600
- Nt5c: (TS28, knock-in reporter) PMID:24194600
- Akip1: (TS28, knock-in reporter) PMID:24194600
- Zfp961: (TS28, knock-in reporter) PMID:24194600
- Bmi1: (TS28, knock-in reporter) PMID:24194600
- Strn4: (TS28, knock-in reporter) PMID:24194600
- Bbox1 (gamma-butyrobetaine hydroxylase 1): (TS28, knock-in reporter) PMID:24194600
- Glce: (TS28, RT-PCR) PMID:39217171
- Mir205: (TS26, knock-in reporter) PMID:24116130
- Smarcad1: (TS26, RNA in situ) PMID:1489724; (TS26, knock-in reporter) PMID:1489724
- Gpc3: (TS27, RT-PCR) PMID:39217171
- Zfp689: (TS28, knock-in reporter) PMID:24194600
- Arhgef12 (Rho guanine nucleotide exchange factor 12): (TS28, knock-in reporter) PMID:24194600
- Timp3: (TS28, knock-in reporter) PMID:24194600
- Pacsin2: (TS28, knock-in reporter) PMID:24194600
- Homer2: (TS27, immunohistochemistry) PMID:32070057
- Nek7: (TS28, knock-in reporter) PMID:24194600
- Parp11: (TS28, knock-in reporter) PMID:24194600
- Krt8 (keratin 8): (TS23, immunohistochemistry) PMID:29181608
- Rgp1: (TS28, knock-in reporter) PMID:24194600
- Ccn2: (TS28, RT-PCR) PMID:39217171
- Btbd3: (TS28, knock-in reporter) PMID:24194600
- Eps8: (TS24, RNA in situ) PMID:7566980
- Xrcc3: (TS28, knock-in reporter) PMID:24194600
- Tm4sf4: (TS28, knock-in reporter) PMID:24194600
- Etv5: (TS27, RT-PCR) PMID:39217171
- Klhl10: (TS28, knock-in reporter) PMID:24194600
- Spast: (TS28, knock-in reporter) PMID:24194600
- H1f10: (TS28, knock-in reporter) PMID:24194600
- Lum: (TS28, knock-in reporter) PMID:24194600
- Nutf2: (TS28, knock-in reporter) PMID:24194600
- Unc45a: (TS28, knock-in reporter) PMID:24194600
- Gpx1: (TS28, knock-in reporter) PMID:24194600; (TS25, RNA in situ) PMID:15789223
- Mbd6: (TS28, knock-in reporter) PMID:24194600
- Cul4a: (TS28, knock-in reporter) PMID:24194600
- Bace2: (TS28, RNA in situ) PMID:11032903
- Igflr1: (TS28, knock-in reporter) PMID:24194600
- Ren2: (TS28, northern) PMID:2172970
- Ahrr: (TS28, knock-in reporter) PMID:24194600
- Sod3: (TS24, RNA in situ) PMID:21156216; (TS26, RNA in situ) PMID:21156216
- Stx3: (TS28, knock-in reporter) PMID:24194600
- Dnaja4: (TS28, knock-in reporter) PMID:24194600
- Galnt13: (TS23, RT-PCR) PMID:31882545; (TS25, RT-PCR) PMID:31882545
- Phc3: (TS28, knock-in reporter) PMID:24194600
- Rer1 (retention in endoplasmic reticulum sorting receptor 1): (TS28, knock-in reporter) PMID:24194600
- Sod1: (TS25, immunohistochemistry) PMID:18716442; (TS25, RNA in situ) PMID:17786570; 3 more
- Fzd2: (TS28, knock-in reporter) PMID:24194600
- Atp2b1: (TS28, knock-in reporter) PMID:24194600
- Tmem97: (TS28, knock-in reporter) PMID:24194600
- Adam10: (TS28, RNA in situ) PMID:11032903
- Sapcd1: (TS28, knock-in reporter) PMID:24194600
- Tada1: (TS28, knock-in reporter) PMID:24194600
- Eri3: (TS28, knock-in reporter) PMID:24194600
- Scg2: (TS28, knock-in reporter) PMID:24194600
- Cdk11b: (TS28, northern) PMID:2069872; (TS25, northern) PMID:2069872; 2 more
- Lipn: (TS28, knock-in reporter) PMID:24194600
- Prkcb: (TS24, western) PMID:12761849; (TS27, western) PMID:12761849; 3 more
- Nid1: (TS27, western) PMID:9043083; (TS28, western) PMID:9043083; 1 more
- Ces4a: (TS28, knock-in reporter) PMID:24194600
- Akt1: (TS26, western) PMID:12761849; (TS27, western) PMID:12761849; 3 more
- Rnf31: (TS25, RNA in situ) PMID:14678832
- H3f3b (H3.3 histone B): (TS28, knock-in reporter) PMID:24194600
- Aldoc: (TS28, knock-in reporter) PMID:24194600
- Kcnh3: (TS28, knock-in reporter) PMID:24194600

Identifier: EMAPA:18812
Parent terms: is a major salivary gland; part of oral region
Child terms with annotated genes: submandibular gland epithelium (42); submandibular gland mesenchyme (19); submandibular duct (23)
